MSN_212, allen brain
Homo sapiens, Human Reference Atlas ASCT+B tables

Located in: basal forebrain
Organ: allen brain
References: Siletti, Kimberly et al. 2022. "Transcriptomic diversity of cell types across the adult human brain." bioRxiv. https://doi.org/10.1101/2022.10.12.511898; https://doi.org/10.1101/2022.10.12.511898

Gene markers (3):
PENK, RP11-358P11.1, RP5-1180C18.1
